Organism: Arabidopsis thaliana
Source: Plant Cistrome DAP-seq (O'Malley et al. 2016)
Assay: DAP-seq on PCR-amplified, unmethylated leaf genomic DNA
Peaks: 696
Target rule: peak summit from 1,000 bp upstream to 200 bp downstream of the gene start

Genes with a peak near their start (276):
A/N-InvB, AAP8, ABCG16, ABCG20, ABCG23, ACLB-1, ADT6, ALDH2B7, APPR6, APR1, APR3, APX1, ARAC5, AREB3, ASP4, AT1G01350, AT1G01570, AT1G03140, AT1G07885, AT1G10000, AT1G11360, AT1G12000, AT1G14170, AT1G14430, AT1G15180,
AT1G18735, AT1G19190, AT1G20220, AT1G21420, AT1G21530, AT1G22470, AT1G26761, AT1G26815, AT1G29880, AT1G32630, AT1G35610, AT1G44970, AT1G47280, AT1G48570, AT1G51745, AT1G52490, AT1G52820, AT1G54540, AT1G54775, AT1G55210, AT1G56310, AT1G60400, AT1G61670, AT1G62020, AT1G72240,
AT1G72510, AT1G72950, AT1G74790, AT1G75180, AT1G75190, AT1G75370, AT1G75970, AT1G76550, AT1G77370, AT1G77660, AT1G80520, AT2G01010, AT2G01023, AT2G04400, AT2G05920, AT2G08986, AT2G14860, AT2G16586, AT2G16760, AT2G21430, AT2G24310, AT2G24580, AT2G26800, AT2G28240, AT2G28940,
AT2G29040, AT2G30350, AT2G36290, AT2G36295, AT2G37035, AT2G37670, AT2G38240, AT2G41170, AT2G41990, AT2G43160, AT2G44130, AT2G44430, AT2G46550, AT2G48130, AT3G02880, AT3G03940, AT3G04360, AT3G05050, AT3G05600, AT3G05602, AT3G09980, AT3G11100, AT3G13226, AT3G13228, AT3G14380,
AT3G19360, AT3G21330, AT3G22540, AT3G22600, AT3G22620, AT3G26750, AT3G26760, AT3G27200, AT3G27500, AT3G27570, AT3G28460, AT3G29630, AT3G43291, AT3G44230, AT3G45580, AT3G45840, AT3G47342, AT3G47347, AT3G51230, AT3G51700, AT3G51710, AT3G54085, AT3G55573, AT3G55580, AT3G55860,
AT3G55870, AT3G66652, AT4G09810, AT4G11680, AT4G11690, AT4G13100, AT4G15820, AT4G21630, AT4G22753, AT4G23885, AT4G24130, AT4G24140, AT4G24975, AT4G25090, AT4G27570, AT4G28450, AT4G28460, AT4G28770, AT4G28775, AT4G29970, AT4G38080, AT5G02540, AT5G02580, AT5G03250, AT5G05640,
AT5G07475, AT5G08250, AT5G10160, AT5G10340, AT5G10350, AT5G12400, AT5G16920, AT5G17160, AT5G19060, AT5G19485, AT5G23170, AT5G23750, AT5G24760, AT5G29054, AT5G34780, AT5G36920, AT5G55340, AT5G55860, AT5G58540, AT5G60710, AT5G62210, ATHXK4, AUG5, BCAT-1, BCE2,
BIO1, BPC6, BT2, CB5-B, CCD1, CDKD1;1, CEL5, chx28, CP12-3, cPT5, CRLK1, CSA1, CYCP1;1, CYP96A11, DHNAT1, DJ1F, EDA4, EIF4G, EMB1135, EMB1144, EMB2745, ESP, F3H, FLA1, ftsh7,
FTSZ2-2, G18F, GGP3, GLB1, GolS10, GPAT4, GPAT7, GRX480, GUN1, HTB2, HTH, IAA15, ICME-LIKE1, JMJ18, KAB1, KAT5, KCS10, LOG2, LPR1, LysoPL2, MFP2, MIR159a, MIR167d, MIR171c, MIR866,
MMH-1, MOT1, MTHFR1, MYB3, MYB33, MYB84, MYB89, NAC058, NEK5, NRT2.3, NSH3, NUDT11, PAL1, PAS1, PAS2, PDLP4, PHB5, PLP8, PUM19, RANGAP1, RCI2B, RGTA1, RKL1, ROC5, ROP1,
RS40, RTFL15, RWA4, RWP1, SAM1, SEN1, sks5, SNOR108, SPL7, SSL1, SYP61, TIL1, TLP18.3, TRP1, TTG2, UBQ3, UMAMIT36, VAMP725, WAKL6, WRKY24, WRKY56, WRKY74, XTH25, YLS5, YUC11,
ZAT6

Regulon: MYB39 binding targets
Family: MYB
Product: myb domain protein 39
GEO sample: GSM1925439
